Organism: Homo sapiens
Source: MSigDB 2026.2.Hs, GO molecular function

Members (7):
- RAD54L2 (RAD54 like 2)
- UPF1 (UPF1 RNA helicase and ATPase)
- DDX1 (DEAD-box helicase 1)
- G3BP1 (G3BP stress granule assembly factor 1)
- SETX (senataxin)
- DHX9 (DExH-box helicase 9)
- PIF1 (PIF1 5'-to-3' DNA helicase)

Gene set: GOMF_DNA_RNA_HELICASE_ACTIVITY
DNA/RNA helicase activity
Exact source: GO:0033677
